Organism: Xenopus tropicalis
Source: Gene Ontology annotations
Aspect: biological process
Evidence codes: IBA biological aspect of ancestor

Genes annotated directly (1):
- tmem119 (transmembrane protein 119): involved in, IBA

GO term: positive regulation of osteoblast proliferation
Any process that activates or increases the rate or extent of osteoblast proliferation.
Identifier: GO:0033690
Synonyms: up regulation of osteoblast proliferation; up-regulation of osteoblast proliferation; upregulation of osteoblast proliferation
Parent terms: is a positive regulation of cell population proliferation; is a regulation of osteoblast proliferation
Regulates: positively regulates osteoblast proliferation
